Organism: Homo sapiens
Source: Gene Ontology annotations
Aspect: biological process
Evidence codes: IBA biological aspect of ancestor; IEA electronic annotation; ISS sequence or structural similarity

Genes annotated directly (6):
- BRME1 (break repair meiotic recombinase recruitment factor 1): involved in, ISS
- DMC1 (DNA meiotic recombinase 1): involved in, ISS; IEA
- HSF2BP (heat shock transcription factor 2 binding protein): involved in, ISS; IEA
- MEIOB: involved in, ISS; IEA
- MEIOC: involved in, IBA; IEA
- TRIM75 (tripartite motif containing 75): involved in, ISS

Further genes annotated to more specific terms (1):
NDC80

GO term: female meiosis I
The cell cycle process in which the first meiotic division occurs in the female germline.
Identifier: GO:0007144
Synonyms: female meiosis I nuclear division
Parent terms: is a meiosis I; is a female meiotic nuclear division
Child terms with annotated genes: spindle assembly involved in female meiosis I (1)
